# cyclic nucleotide catabolic process

Organism: Homo sapiens
Source: Gene Ontology annotations
Aspect: biological process
Evidence codes: IEA electronic annotation

The chemical reactions and pathways resulting in the breakdown of a cyclic nucleotide, a nucleotide in which the phosphate group is in diester linkage to two positions on the sugar residue.

Genes annotated directly (2):
- CNP (2',3'-cyclic nucleotide 3' phosphodiesterase): involved in, IEA
- PDE2A (phosphodiesterase 2A): involved in, IEA

Further genes annotated to more specific terms (13):
GNAT1, PDE10A, PDE1A, PDE4A, PDE4B, PDE4C, PDE4D, PDE5A, PDE7A, PDE7B, PDE8A, PDE8B, PDE9A

Identifier: GO:0009214
Synonyms: cyclic nucleotide breakdown; cyclic nucleotide catabolism; cyclic nucleotide degradation
Parent terms: is a nucleotide catabolic process; is a cyclic nucleotide metabolic process
Child terms with annotated genes: cAMP catabolic process (9); cGMP catabolic process (6)
